INSM1 (INSM transcriptional repressor 1)
Homo sapiens, DoRothEA, low-confidence levels D and E

Confidence scale: A (highest, curated) to E (lowest, predicted from motifs or co-expression)

Confidence E, negative mode of regulation (807):
NOPCHAP1, ARHGAP36, CAPS2, WDR83, KIAA0930, SNX21, PODXL2, STRIP1, UBE2F, MRPS24, CPLX2, SLC22A8, NEFL, ROR2, OTOS, NHERF2, C1orf115, THRB, SFTA2, DENND6A, TCERG1L, MTERF1, LHFPL3, VARS2, PDE6B,
KCNH2, CIAO3, RGS3, SZRD1, DPP6, TOX3, IL23A, TMEM131, TUNAR, ANO9, MIB2, OPHN1, TMPRSS2, TSEN34, CACNA1A, VWA5B2, DPAGT1, CACNA1B, SLC25A22, TEX28, ZNRF2, ZNF354A, KIF1B, SCG5, CHD5,
MGAT5B, CNIH2, USP18, RTN4R, HEPACAM2, ST8SIA3, TDRKH, CAV1, VSTM2L, TPGS1, WDR13, OVOL1, PSAT1, FPGS, TNFRSF1B, NIBAN2, LRRC36, GUCA1A, SCG2, UNC79, SCG3, HS3ST3A1, ADCYAP1, PLPPR1, LRRC26,
SOWAHA, FMNL1, CPSF1, PSD, PPP1R2C, VSTM2A, RGS12, GPR15LG, SOHLH1, CDH22, ARHGEF28, ACADS, CALY, HEY2, ACER1, SAMD14, CREM, LBR, MUSTN1, GPR137C, ERICH1, KCNK9, LARP1, CASP2, TMEM63C,
FHAD1, LHFPL4, PTK6, ITPKA, FRYL, MAGED2, ECM1, TNFRSF14, TRIP13, KIRREL2, APLP1, CDK4, MS4A8, DNAI1, TAGLN3, ABCC10, NELL2, GLB1L3, CNOT6, MAP7D2, MTM1, HMGCLL1, RFPL2, RBPJL, ATP2B2,
C11orf87, UNC5D, RAD9A, SURF4, DPYSL3, RWDD1, FTMT, IP6K1, POU2AF1, RTL5, DLL4, PLXNA4, IDH3A, CACNG2, ARSA, CASQ1, CDC14A, GPR62, OTULINL, SYCE1, CD164L2, SNAP91, CADPS, PARP10, POU5F2,
CASP7, GLYCTK, CDPF1, XG, YES1, CEP126, ZIC2, CDK5R2, C1QA, STXBP6, LYPD2, PYY, RSPO2, ADORA2A, L1CAM, GOLPH3, DDX49, GLRA3, SLC6A17, PPT1, PHACTR3, ATP6V1H, CDAN1, RUNDC3A, GABRG2,
CHRM1, SST, SYNDIG1L, OR10H1, RRAS2, TXNDC16, SSTR3, COPE, GCK, TLR7, ZFR2, MYO7B, PRSS41, AMER3, SH2D3A, AXIN2, RNF113B, WBP2NL, GALE, MAGIX, ABR, KLHL28, PHF24, UBE3D, PIANP,
SOX6, ACHE, ADRB2, TP73, DSCAML1, C10orf88, UBTD2, PREX1, SLCO5A1, LITAF, SNTG1, STX1A, ADAM30, CASK, DNAH2, TDRD5, KRTAP8-1, TARBP2, SMG6, PCDHA12, SFMBT1, ASZ1, MAST1, ASIC2, TMEM44,
KCP, DEFB123, GLRA2, MMP9, ARSG, MPRIP, PLCL2, PTPRN2, PUF60, NEK6, ITSN1, CXCL14, ID3, ST6GALNAC2, HLCS, ATCAY, MUC6, GPR158, CSAD, TCAIM, DNASE1L3, SH2D3C, SLC22A14, ZNF555, KRT9,
SEMA3F, TAB2, DHTKD1, DNER, SLC6A19, CAMKV, PLCB2, ASPSCR1, BARHL1, GALK1, MRPS6, CELF3, PIAS2, APBA2, PDIA4, SNPH, IL11, FBXL16, GFAP, FBXO42, LTB4R, KCNIP4, PLA2G4F, CELF4, KRT17,
RTN4RL1, ORC1, AQP2, TMEM196, MYH10, OPN5, MAP4K5, VEGFB, CTNNBIP1, PTGES3, GPR161, NRL, NOL4, RABAC1, SMAD3, BMAL1, BRSK2, ERBB3, CIROZ, KRTAP5-8, CLASP1, PIK3R2, PRDX6, KCNJ6, MCUB,
ZFHX2, GALNT8, VWA2, LGMN, RAPGEF3, CSN1S1, ZDHHC1, POU2F3, NRG2, SERPINE2, NME9, UNC5A, LDHAL6B, L3MBTL1, WWC1, SPIN4, GHRHR, KIAA0319, PHPT1, RAB11FIP5, GNG4, TCF3, PERM1, CNTNAP5, SLC25A34,
NALF1, TMTC4, RIT2, WDR83OS, ZNF781, FSHB, SMAD7, INA, HIC2, ELAVL2, PCLO, ACVR1B, PLIN4, IFFO1, FSD1, STARD4, ADAM8, HDAC7, CASR, NEO1, CFAP61, GRM5, SLC12A5, OBP2B, FBXL8,
CACTIN, SDC3, P2RX6, CNTNAP2, FAM167A, VWDE, CCKBR, FOXRED2, ELMO2, RIMBP2, TRPV6, AMER1, TTBK1, TMEM82, MAD1L1, TMEM151A, ZNF385A, TZMP1, SERTM2, NAGS, RIC8A, MFAP4, IDS, INPP4B, MAF1,
TCL1B, MPPED1, TMEM201, PRSS22, TRIM25, UGT2B7, SNRPN, TBXT, FAM178B, TMPRSS6, RAX, BRINP2, SLC31A2, BBOX1, ABCC8, SYT7, LRP6, CILP2, CHN2, ALDH3A2, GFRA3, B4GALNT3, KRTAP9-3, EOGT, ZNF48,
CRY1, DCAF12L2, IRAG2, SFTPB, MYO15A, YBX2, RAB26, RIIAD1, AHSG, CCDC8, FBLIM1, ADGRA1, GALNT7, TLCD3B, UNCX, CASC3, C10orf105, F10, TKTL1, DHX58, ATG9B, ST18, OBP2A, CPT1B, TRPA1,
ZNF726, KCNIP1, CLEC9A, GPC3, GNG13, ZNF711, DMRT3, GPT, CDIN1, TTPAL, PEAR1, CPNE7, PLEK2, PDCL2, EMID1, PLB1, IKBKG, VMA21, MRPL4, SYNGR4, PM20D2, MAN2B1, BNIP5, SLC29A4, TTC21A,
ORC2, USP45, CACNA1C, HTR2C, RAD51, PPT2, DMAP1, ZNF616, JAKMIP1, ELAPOR1, MAGEL2, PIK3R5, FOXL2, SPRY1, CAMTA1, TSPO, NEUROD1, TSPAN16, FRMPD1, GORASP1, CRAMP1, RBM20, SLC17A7, GFPT2, AACS,
BASP1, SLC4A10, CDC42EP4, EHMT1, ATRNL1, FMNL2, SLC33A1, SLC18A3, ALDH18A1, TCL1A, CHRNB4, INSYN1, PPP1R17, CD226, COL22A1, TRPM5, ACTL6B, SPRYD7, ENPP2, SYT4, DCAF11, OPA3, HSPB6, STRBP, E2F2,
ACE, WNK4, VGF, ZSWIM8, CA10, SLC25A25, LHX3, CAPZA3, ELAVL4, SERTAD3, MUC16, ARPP21, NR0B2, PTBP2, SLC17A6, CRH, PLSCR2, SCARB1, OLFML2B, LINGO2, PIWIL4, SLC19A1, PEG3, INS, GALNT2,
SPATA46, GCGR, HOXB8, NYAP1, BST2, PIP5KL1, SLIT3, CTBP1, SAMD12, KDM6A, SNX11, CCDC188, KLHL34, FBRS, ATP6V1B1, TMEM229B, CDX2, PROSER3, AMD1, DCAF15, UGT3A2, PRRT1, MARCHF4, FMR1, MDGA1,
ENO3, DCX, LGALS1, ZIC3, SLFN5, TIMMDC1, PARP3, BRD9, RBM17, PRMT3, NNMT, KCNAB2, ACOX3, MED12L, ESR1, TP53BP1, TCEA2, CAMK2B, RIOX1, PCSK1N, CXorf49B, SEZ6L2, PTPRN, ST3GAL3, CCDC42,
SLC66A3, GPRC5B, C12orf42, PTCH1, PANX2, WDR27, BCL2L10, DIO3, NUP54, KLHL30, IL36G, TIAM1, LMO1, LRFN2, SLC22A17, PICALM, NKX2-2, TEAD1, ORAI3, TEAD4, NAPRT, CHGB, SCN5A, IRGC, TMEM130,
NT5DC3, RIPPLY2, RAB3B, LRRC25, EDNRA, CCDC117, ANGPTL5, PAPOLA, SENP2, GRM4, SYT5, YARS2, CHRM3, TNFRSF13B, KATNAL2, TCEAL6, SEZ6L, PMP22, TRAF1, PSD3, STARD10, TMEM229A, CUEDC1, PRELID3B, P4HA3,
BRF1, CHGA, HCRT, RASL10B, EIF2AK2, CCDC85C, LDAF1, SYP, OTX2, PTH, TTC9, LRRFIP1, VPS37D, SYNJ1, CELSR3, KCNMB4, JADE1, GRIN1, RGS7, KCNN3, CLEC2A, TMEM151B, HSPB7, BAZ2A, CYP2R1,
ALPI, RALYL, ABCG1, SPATS1, TRHR, LRRC73, SGCG, BRD2, CHST8, SH3GL2, ARX, GPR180, PGLYRP2, TMEM217, LDB3, TUBB6, TTLL4, DLL3, KLC3, ASCL1, PTGER4, NADK2, CACNA1G, DLG3, AFF2,
DDC, POGLUT2, CPN1, KIF1A, PRPF38A, GNAI1, ABHD17A, CRYBG3, XKR7, SLC22A13, TNFRSF13C, NEUROG3, MYT1, GH2, SRRM3, SLC44A2, FAM193B, PCNT, IKBKB, ATOH1, SLC75A1, MOB2, GPR6, UGT3A1, BIRC6,
JAKMIP3, NFASC, CSF3R, CORO2B, USP51, SIX6, DNMT3B, SPACA5, ADAMTS18, LHX6, ARHGEF1, AGBL4, LAMC2, CAMSAP3, EPHA10, NEURL1, SYDE2, LRCH1, NNAT, ST6GALNAC6, DGKK, UBE2Q1, CHAC1, CX3CR1, KCNH6,
VSIG8, BTBD6, KRTAP4-6, PHKA2, C1orf94, ADAMTS7, RIPK3, MPPED2, RRP9, SRCIN1, CLDN4, SLC5A3, RREB1, FXYD1, LRRTM3, RND2, MYT1L, SLC4A7, CTNNA2, SLC44A5, SLC37A2, APEH, ERICH5, ALS2CL, BCAN,
SYT13, KRTAP5-3, PACRGL, ARHGEF25, ANAPC13, CLCNKA, CACNA2D2, INHBE, MICAL3, MSRB3, RWDD2A, SNAP25, STX1B, PLD6, EEF1A2, KBTBD7, UNKL, WIPF1, TAS2R38, WNT5B, SLC60A1, POTEF, KSR2, SNCB, MCCC2,
ADAM19, MST1R, PIAS4, FAM180B, CHRNB2, KDM5B, CYP2D7, MTF1, KCNK10, XKR6, LDLRAD2, RGCC, MAB21L4, RAMP3, CD8A, SHARPIN, B3GNT3, KCNE5, COMMD6, EGR4, MAP2K1, MXRA8, PDE4DIP, C21orf58, SGTA,
TYRO3, STKLD1, KCNJ9, PGM3, RBFOX3, TRIM6, PNCK
